Organism: Homo sapiens
Source: MSigDB 2026.2.Hs, GO biological process

Members (89):
- FOLR3 (folate receptor gamma)
- UCP2 (uncoupling protein 2)
- AVP (arginine vasopressin)
- SLC25A18 (solute carrier family 25 member 18)
- SLC26A10P (solute carrier family 26 member 10, pseudogene)
- SLC25A1 (solute carrier family 25 member 1)
- SLC19A1 (solute carrier family 19 member 1)
- SLC38A2 (solute carrier family 38 member 2)
- SLC1A7 (solute carrier family 1 member 7)
- ARL6IP5 (ARF like GTPase 6 interacting protein 5)
- PRAF2 (PRA1 domain family member 2)
- ADORA1 (adenosine A1 receptor)
- SLC26A6 (solute carrier family 26 member 6)
- GJA1 (gap junction protein alpha 1)
- AVPR1A (arginine vasopressin receptor 1A)
- SLC16A1 (solute carrier family 16 member 1)
- LRRC8A (leucine rich repeat containing 8 VRAC subunit A)
- SLC25A13 (solute carrier family 25 member 13)
- DTNBP1 (dystrobrevin binding protein 1)
- PER2 (period circadian regulator 2)
- SLC13A3 (solute carrier family 13 member 3)
- SLC25A22 (solute carrier family 25 member 22)
- FOLR2 (folate receptor beta)
- SLC1A5 (solute carrier family 1 member 5)
- SLC17A6 (solute carrier family 17 member 6)
- LRRC8D (leucine rich repeat containing 8 VRAC subunit D)
- LRRC8E (leucine rich repeat containing 8 VRAC subunit E)
- SLC26A11 (solute carrier family 26 member 11)
- SLC25A21 (solute carrier family 25 member 21)
- SYT4 (synaptotagmin 4)
- TTYH3 (tweety family member 3)
- SLC25A10 (solute carrier family 25 member 10)
- ITGB1 (integrin subunit beta 1)
- ALB (albumin)
- ADORA2A (adenosine A2a receptor)
- SLC22A6 (solute carrier family 22 member 6)
- GABBR1 (gamma-aminobutyric acid type B receptor subunit 1)
- LRRC8C (leucine rich repeat containing 8 VRAC subunit C)
- GRM2 (glutamate metabotropic receptor 2)
- SLC26A5 (solute carrier family 26 member 5)
- SLC17A8 (solute carrier family 17 member 8)
- ABCC5 (ATP binding cassette subfamily C member 5)
- SLC13A2 (solute carrier family 13 member 2)
- KMO (kynurenine 3-monooxygenase)
- SLC3A1 (solute carrier family 3 member 1)
- LRP2 (LDL receptor related protein 2)
- SLC38A6 (solute carrier family 38 member 6)
- SLC13A5 (solute carrier family 13 member 5)
- SLC1A1 (solute carrier family 1 member 1)
- SLC17A7 (solute carrier family 17 member 7)
- SLC26A8 (solute carrier family 26 member 8)
- SLC26A7 (solute carrier family 26 member 7)
- SLC22A7 (solute carrier family 22 member 7)
- TNF (tumor necrosis factor)
- SLC26A3 (solute carrier family 26 member 3)
- SLC26A4 (solute carrier family 26 member 4)
- BEST1 (bestrophin 1)
- ARL6IP1 (ARL6 interacting reticulophagy regulator 1)
- TTYH1 (tweety family member 1)
- SLC25A11 (solute carrier family 25 member 11)
- ABAT (4-aminobutyrate aminotransferase)
- GIPC1 (GIPC PDZ domain containing family member 1)
- GRM7 (glutamate metabotropic receptor 7)
- ABCC2 (ATP binding cassette subfamily C member 2)
- SLC12A2 (solute carrier family 12 member 2)
- SLC7A13 (solute carrier family 7 member 13)
- STXBP1 (syntaxin binding protein 1)
- SLC26A9 (solute carrier family 26 member 9)
- SLC26A1 (solute carrier family 26 member 1)
- NPY5R (neuropeptide Y receptor Y5)
- VPS54 (VPS54 subunit of GARP complex)
- SLC1A3 (solute carrier family 1 member 3)
- KCNK2 (potassium two pore domain channel subfamily K member 2)
- SLC25A12 (solute carrier family 25 member 12)
- KCNK1 (potassium two pore domain channel subfamily K member 1)
- SLC19A2 (solute carrier family 19 member 2)
- NTSR1 (neurotensin receptor 1)
- ATP1A2 (ATPase Na+/K+ transporting subunit alpha 2)
- SLC1A2 (solute carrier family 1 member 2)
- FOLR1 (folate receptor alpha)
- SLC1A4 (solute carrier family 1 member 4)
- RAB3GAP1 (RAB3 GTPase activating protein catalytic subunit 1)
- SLC7A11 (solute carrier family 7 member 11)
- SLC26A2 (solute carrier family 26 member 2)
- SLC25A32 (solute carrier family 25 member 32)
- SLC46A1 (solute carrier family 46 member 1)
- LRRC8B (leucine rich repeat containing 8 VRAC subunit B)
- TTYH2 (tweety family member 2)
- SLC1A6 (solute carrier family 1 member 6)

Gene list: GOBP_DICARBOXYLIC_ACID_TRANSPORT
dicarboxylic acid transport
Exact source: GO:0006835
